regulation of plant-type cell wall organization or biogenesis
Arabidopsis thaliana, Gene Ontology annotations

Any process that modulates the frequency, rate or extent of the chemical reactions and pathways involving plant-type cell wall organization or biogenesis. Plant-type cell wall organization or biogenesis is a process that results in the biosynthesis of constituent macromolecules, assembly, arrangement of constituent parts, or disassembly of a cellulose- and pectin-containing cell wall.

Identifier: GO:0080157
Synonyms: regulation of plant-type cell wall organisation or biogenesis
Parent terms: is a regulation of cell wall organization or biogenesis
Regulates: regulates plant-type cell wall organization or biogenesis
Aspect: biological process
Evidence codes: IGI genetic interaction; IMP mutant phenotype

Genes annotated directly (5):
- BPC2 (basic pentacysteine 2): acts upstream of or within, IGI with BPC1 PMID:33276159
- BPC1 (basic pentacysteine1): acts upstream of or within, IGI with BPC2 PMID:33276159
- ROL5 (repressor of lrx1): acts upstream of or within, IMP PMID:20530756
- DL1 (dynamin-like protein): involved in, IMP PMID:18256049
- FRB1 (O-fucosyltransferase family protein): involved in, IMP PMID:22916179
